Gene list: gout
Species: Homo sapiens
Database: Harmonizome dataset DISEASES Text-mining Gene-Disease Association Evidence Scores
Description: Hereditary metabolic disorder characterized by recurrent acute arthritis, hyperuricemia and deposition of sodium urate in and around the joints, sometimes with formation of uric acid calculi. (Experimental Factor Ontology, EFO_0004274)
Set type: disease
Association: gene-disease associations from automated text-mining of biomedical literature
Measurement: association by text-mining

Genes (200):
BCKDHA, SLC2A9, HPRT1, SLC22A12, UMOD, SLC17A1, ABCG2, SLC2A6, PRPS1L1, NLRP3, SLC22A11, PRPS1, APRT, CARMIL1, SLC17A3, SLC16A9, IL1RN, CARD17P, XDH, PRPS2, ALDH16A1, IL1B, TAP1, ALPK1, TMEM171,
CRP, PRPSAP1, POMC, SIK1, NDUFB8, B3GNT4, PDZK1, OR2M3, GDA, SLC2A5, MC3R, R3HDM2, HNF1B, SP9, SPTA1, MEFV, TAS2R30, PTGS2, LRRC3, SLC22A8, TREM1, MOCOS, PRTFDC1, ECD, ALB,
TNF, G6PC1, TAS2R16, PNP, CXCL8, SYTL5, SYK, LILRA1, MYD88, TLR2, ACOD1, F12, INS, HNF4G, PPAT, TLR4, NLRP1, AIM2, FLT3LG, LGALS9, UBE2Q2, ABCG8, INHBC, CYP2C9, ADSS2,
LILRA3, CARD8, SLC22A9, NPHP1, CXCL1, CYP3A4, ACE, GUSB, NLRC4, APOB, TRPC4AP, PYCARD, SLC22A6, PRKG2, SLC20A1, TMX1, NPHP4, PYDC1, B2M, TRIM46, S100A9, ANKH, S100A8, PANX1, SP6,
APPL1, SFMBT1, BAZ1B, ADSL, CALCB, INHBB, SYT7, A1CF, TMOD4, PLAA, AMPD1, AMPD2, AMPD3, NOD2, CRYM, IL6, IARS1, SYT2, KIR2DL4, GADD45B, CAT, CLEC12A, LECT2, SELE, TRPA1,
TRPV1, GNB1, GSR, NT5E, TAS2R38, HACL2, APOA1, ABCC8, FBXL20, SLC2A12, CTSB, GZMK, LPA, CST3, IRAK1, NLRP2, CCL2, ADK, PFKM, TRPM3, NT5C, CXCL16, MMP3, NARS1, BAG6,
CD70, RREB1, SPAG7, HLA-B, HP, PTH, ATP6AP1, HPR, FFAR4, TOLLIP, MSH5, LCAT, P2RX2, TIMELESS, CELA2A, NPB, SRC, UBTF, PPIG, PPA1, TOP3A, SLCO1C1, KIF3A, IGLV5-52, TLR1,
ABCB1, MMP2, TRIB1, OR10T2, CD79A, LPL, ACVR1B, CASP5, REN, SLCO4A1, CCL3, LGALS13, LRP2, LY96, TRDN, CD209, PYGB, TRPV2, PYGL, F11, SPTAN1, ADA, PRKAG2, LEP, HRAS
